Organism: Rattus norvegicus
Source: Gene Ontology annotations
Aspect: biological process
Evidence codes: IBA biological aspect of ancestor; IDA direct assay; IEA electronic annotation; ISO sequence orthology; ISS sequence or structural similarity

Genes annotated directly (11):
- Artn (artemin): involved in, IBA; IEA; ISO
- Gdnf (glial cell derived neurotrophic factor): involved in, ISS; IBA; ISO
- Gfra1 (GDNF family receptor alpha 1): involved in, IDA PMID:25242331; ISS; IEA; ISO
- Gfra2 (GDNF family receptor alpha 2): involved in, ISO
- Gfra3 (GDNF family receptor alpha 3): involved in, ISO
- Gfra4 (GDNF family receptor alpha 4): involved in, ISO
- Nrtn (neurturin): involved in, IEA; ISO
- Pspn (persephin): involved in, ISS; IBA; IEA; ISO
- Ret (ret proto-oncogene): involved in, ISS; ISO
- Sulf1 (sulfatase 1): involved in, ISS; ISO
- Sulf2 (sulfatase 2): involved in, IEA; ISO

Further genes annotated to more specific terms (2):
Gdf15, Gfral

GO term: glial cell-derived neurotrophic factor receptor signaling pathway
The series of molecular signals initiated by a ligand binding to a glial cell-derived neurotrophic factor receptor.
Identifier: GO:0035860
Synonyms: GDNF receptor signaling pathway; glial cell derived neurotrophic factor receptor signaling pathway; glial cell line-derived neurotrophic factor receptor signalling pathway; glial cell-derived neurotrophic factor receptor signalling pathway
Parent terms: is a cell surface receptor protein tyrosine kinase signaling pathway
Child terms with annotated genes: GDF15-GFRAL signaling pathway (3)
